# CAGUCCA

Organism: Rattus norvegicus
Source: miEAA, miRBase Seed family mature

microRNAs (1):
- rno-miR-455-3p
